hsa-miR-3688-3p
Homo sapiens, DIANA-TarBase v9

Targets supported by HITS-CLIP (13):
ANKRD40 BEX3 CHL1 DLGAP1 DNAJA1 EPC2 GRAMD1B POU3F2 PPP3CB SETBP1 UNC5D VEZF1 YWHAE
